GO term: lamellocyte differentiation
Species: Drosophila melanogaster
Database: Gene Ontology annotations
Description: The process in which a relatively unspecialized hemocyte precursor cell acquires the specialized features of a lamellocyte. Lamellocytes are a hemocyte lineage that exists only in larvae, but are seldom observed in healthy animals. Lamellocytes differentiate massively in the lymph glands after parasitization and are large flat cells devoted to encapsulation of invaders too large to be phagocytosed by plasmatocytes.
Identifier: GO:0035171
Synonyms: lamellocyte cell differentiation
Parent terms: is a larval lymph gland hemocyte differentiation
Aspect: biological process
Evidence codes: IDA direct assay; IMP mutant phenotype

Genes annotated directly (8):
- mTor (mechanistic Target of rapamycin): involved in, IDA PMID:23603494
- N (Notch): involved in, IMP PMID:12445385
- Raf (Raf oncogene): involved in, IMP PMID:11919715
- Stat92E (Signal-transducer and activator of transcription protein at 92E): involved in, IMP PMID:38566182
- sty (sprouty): involved in, IMP PMID:23603494
- ths (thisbe): involved in, IMP PMID:23603494
- upd2 (unpaired 2): involved in, IMP PMID:38566182
- upd3 (unpaired 3): involved in, IMP PMID:38566182
